# regulation of nitric oxide metabolic process (GO:0080164)

Organism: Mus musculus
Source: miEAA, GO Annotations indirect mature

microRNAs (3):
- mmu-miR-1912-3p
- mmu-miR-466l-3p
- mmu-miR-669f-3p
